tRNA import into mitochondrion
Danio rerio, Gene Ontology annotations

The process in which a tRNA is transported from the cytosol into the mitochondrial matrix.

Identifier: GO:0016031
Synonyms: cytoplasmic tRNA import into mitochondria; cytoplasmic tRNA transport into mitochondrion; cytoplasmic tRNA, mitochondrial import
Parent terms: is a RNA import into mitochondrion; is a tRNA transport
Aspect: biological process
Evidence codes: IBA biological aspect of ancestor

Genes annotated directly (1):
- tomm20b (translocase of outer mitochondrial membrane 20b): involved in, IBA
